Organism: Rattus norvegicus
Source: Rat Genome Database disease ontology annotations
Evidence codes: ISO sequence orthology; ISS sequence or structural similarity

Genes annotated directly (1):
- Otoa (otoancorin): ISO from CTD; ISO from OMIM; ISO from ClinVar PMID:11972037; 1 more

Disease: autosomal recessive nonsyndromic deafness 22
An autosomal recessive nonsyndromic deafness that is characterized by prelingual onset with severe to profound, stable hearing loss and has material basis in mutation in the OTOA gene on chromosome 16p12.
Identifier: DOID:0110480
Synonyms: autosomal recessive deafness 22; autosomal recessive nonsyndromic hearing loss 22; DFNB22; OTOA-related condition; OTOA-RELATED DISORDERS
Parent terms: is a autosomal recessive nonsyndromic deafness
